GO term: maintenance of protein location in plasma membrane
Species: Canis lupus familiaris
Database: Gene Ontology annotations
Description: Any process in which a protein is maintained in a specific location in the plasma membrane, and is prevented from moving elsewhere.
Identifier: GO:0072660
Parent terms: is a maintenance of protein location in membrane; part of protein localization to plasma membrane
Aspect: biological process
Evidence codes: IEA electronic annotation

Genes annotated directly (2):
- ANK3 (ankyrin 3): involved in, IEA
- CCDC88A (coiled-coil domain containing 88A): involved in, IEA
